GO term: cytoplasmic side of trans-Golgi network transport vesicle membrane
Species: Homo sapiens
Database: Gene Ontology annotations
Description: The leaflet of the trans-Golgi network transport vesicle membrane that faces the cytoplasm, including any protein embedded in, attached to, or peripherally associated with it.
Identifier: GO:0098541
Synonyms: external side of trans-Golgi network transport vesicle membrane
Parent terms: is a cytoplasmic side of transport vesicle membrane; part of trans-Golgi network transport vesicle membrane
Aspect: cellular component
Evidence codes: IDA direct assay

Genes annotated directly (1):
- AP4B1 (adaptor related protein complex 4 subunit beta 1): located in, IDA PMID:10066790
